Purine ribonucleoside monophosphate biosynthesis
Rattus norvegicus, Reactome, Enrichment Map gene sets

Identifier: 10183951
Note: members projected from human orthologs

Genes (11):
Pfas, Impdh1, Atic, Impdh2, Adsl, Gmps, Adss1, Gart, Adss2, Paics, Ppat
